# negative regulation of gonadotropin secretion

Organism: Canis lupus familiaris
Source: Gene Ontology annotations
Aspect: biological process
Evidence codes: IBA biological aspect of ancestor; IEA electronic annotation

Any process that stops, prevents, or reduces the frequency, rate or extent of the regulated release of a gonadotropin.

Genes annotated directly (2):
- GJA1 (gap junction protein alpha 1): involved in, IEA
- NPVF (neuropeptide VF precursor): involved in, IBA; IEA

Further genes annotated to more specific terms (1):
- INHBB (inhibin subunit beta B)

Identifier: GO:0032277
Synonyms: down regulation of gonadotropin secretion; down-regulation of gonadotropin secretion; downregulation of gonadotropin secretion; negative regulation of gonadotrophin secretion
Parent terms: is a regulation of gonadotropin secretion; is a negative regulation of hormone secretion; is a negative regulation of multicellular organismal process
Regulates: negatively regulates gonadotropin secretion
Child terms with annotated genes: negative regulation of follicle-stimulating hormone secretion (1)
